L-asparagine catabolic process
Macaca mulatta, Gene Ontology annotations

The chemical reactions and pathways resulting in the breakdown of L-asparagine.

Identifier: GO:0006530
Synonyms: asparagine breakdown; asparagine catabolism; asparagine degradation
Parent terms: is a amino acid catabolic process; is a proteinogenic amino acid catabolic process
Aspect: biological process
Evidence codes: IBA biological aspect of ancestor

Genes annotated directly (1):
- ASRGL1 (asparaginase and isoaspartyl peptidase 1): involved in, IBA
